Organism: Drosophila melanogaster
Source: Gene Ontology annotations
Aspect: biological process
Evidence codes: IBA biological aspect of ancestor; IDA direct assay; IMP mutant phenotype; ISS sequence or structural similarity

Genes annotated directly (5):
- Slh (SLY-1 homologous): involved in, ISS
- Arf1 (ADP ribosylation factor 1): involved in, IMP PMID:20067992
- Lerp (lysosomal enzyme receptor protein): involved in, IDA PMID:15664992
- strat (stratum): involved in, IBA
- Gga (Golgi-localized, gamma-adaptin ear containing, ARF binding protein): involved in, IMP PMID:20067992

Further genes annotated to more specific terms (35):
AP-1mu AP-2mu Arfrp1 CG15099 CG31495 CG5447 CG7083 CG9356 Cln3 cm comm comt dor Exo84 fidipidine g l(2)gl Nsf2 or Rab14 sau scat Sec15 Sec3 Sec5
Sec6 Sec71 Sec8 Snap24 Sys1 Syx16 Tomosyn Vamp7 Vti1a wls

GO term: post-Golgi vesicle-mediated transport
The directed movement of substances from the Golgi to other parts of the cell, including organelles and the plasma membrane, mediated by small transport vesicles.
Identifier: GO:0006892
Synonyms: post-Golgi transport
Parent terms: is a Golgi vesicle transport
Child terms with annotated genes: Golgi to plasma membrane transport (25); Golgi to endosome transport (5); Golgi to vacuole transport (11)
